Relations of Homo sapiens TNP2 in curated interaction databases, through Pathway Commons

TNP2 interacts with APPBP2 (IntAct/BioGRID) [PMID 32296183]; C1QBP (BioGRID) [PMID 33961781]; FAF1 (BioGRID) [PMID 33961781]; GTF2IRD1 (BioGRID) [PMID 33961781]; KRTAP1-1 (IntAct/BioGRID) [PMID 32296183]; KRTAP10-1 (BioGRID) [PMID 32296183]; KRTAP10-3 (BioGRID) [PMID 25416956]; KRTAP10-5 (IntAct/BioGRID) [PMID 25416956]; KRTAP10-7 (IntAct/BioGRID) [PMID 25416956]; KRTAP10-8 (IntAct/BioGRID) [PMID 25416956, 32296183]; KRTAP10-9 (IntAct/BioGRID) [PMID 25416956, 32296183]; KRTAP12-3 (IntAct/BioGRID) [PMID 32296183]; KRTAP2-3 (BioGRID) [PMID 32296183]; KRTAP2-4 (IntAct/BioGRID) [PMID 32296183]; LBR (BioGRID) [PMID 33961781]; MDFI (IntAct/BioGRID) [PMID 25416956, 31515488, 32296183]; NOTCH2NLA (IntAct/BioGRID) [PMID 25416956]; PARP2 (BioGRID) [PMID 19607827]; PBRM1 (BioGRID) [PMID 33961781]; PHF10 (BioGRID) [PMID 33961781]; PPP1R10 (BioGRID) [PMID 33961781]; PRKACA (BioGRID) [PMID 9837753]; PRKACB (BioGRID) [PMID 9837753]; PRKACG (BioGRID) [PMID 9837753]; PRKCA (BioGRID) [PMID 9837753].
TNP2 interacts with RBM6 (BioGRID) [PMID 33961781]; SIRT1 (BioGRID) [PMID 33961781]; SLC4A1AP (BioGRID) [PMID 33961781]; ZNF496 (BioGRID) [PMID 33961781]; ZNF579 (BioGRID) [PMID 33961781].